microRNA set: RNA polymerase complex
Species: Homo sapiens
Database: miEAA, miRPathDB GO Cellular component mature

microRNAs (1):
hsa-miR-30a-5p
